Organism: Homo sapiens
Source: Harmonizome dataset CTD Gene-Chemical Interactions
Set type: chemical
Association: gene-chemical associations by manual literature curation
Measurement: association by literature curation

Genes (9):
- AR (androgen receptor)
- ESR1 (estrogen receptor 1)
- ESR2 (estrogen receptor 2)
- HSD17B1 (hydroxysteroid 17-beta dehydrogenase 1)
- HSD17B12 (hydroxysteroid 17-beta dehydrogenase 12)
- HSD17B2 (hydroxysteroid 17-beta dehydrogenase 2)
- HSD17B4 (hydroxysteroid 17-beta dehydrogenase 4)
- HSD3B1 (hydroxy-delta-5-steroid dehydrogenase, 3 beta- and steroid delta-isomerase 1)
- STS (steroid sulfatase)

Gene list: Androstenediol
Link: http://ctdbase.org/detail.go?type=chem&acc=D015114
